Myosin phosphatase complex
Homo sapiens, Enrichr library Jensen COMPARTMENTS

Set type: proteins located in a subcellular compartment
Resource: http://compartments.jensenlab.org/

Genes (57):
- CLDN2 (claudin 2)
- APLNR (apelin receptor)
- MYLK3 (myosin light chain kinase 3)
- PPP1CB (protein phosphatase 1 catalytic subunit beta)
- PTGER3 (prostaglandin E receptor 3)
- CALM1 (calmodulin 1)
- RHOA (ras homolog family member A)
- HES3 (hes family bHLH transcription factor 3)
- MPRIP (myosin phosphatase Rho interacting protein)
- ROCK2 (Rho associated coiled-coil containing protein kinase 2)
- HTR2B (5-hydroxytryptamine receptor 2B)
- RACGAP1 (Rac GTPase activating protein 1)
- EZR (ezrin)
- SGO1 (shugoshin 1)
- PPP1R14A (protein phosphatase 1 regulatory inhibitor subunit 14A)
- HDAC7 (histone deacetylase 7)
- PCAT4 (prostate cancer associated transcript 4)
- PTPA (protein phosphatase 2 phosphatase activator)
- ROCK1 (Rho associated coiled-coil containing protein kinase 1)
- ARHGEF2 (Rho/Rac guanine nucleotide exchange factor 2)
- SELENOF (selenoprotein F)
- DAPK3 (death associated protein kinase 3)
- OPTN (optineurin)
- MSN (moesin)
- CDH5 (cadherin 5)
- PPP1CC (protein phosphatase 1 catalytic subunit gamma)
- MYL9 (myosin light chain 9)
- PAWR (pro-apoptotic WT1 regulator)
- APLN (apelin)
- NF2 (NF2, moesin-ezrin-radixin like (MERLIN) tumor suppressor)
- PPP1R12C (protein phosphatase 1 regulatory subunit 12C)
- TPT1 (tumor protein, translationally-controlled 1)
- PATJ (PATJ crumbs cell polarity complex component)
- MYLK (myosin light chain kinase)
- ARHGEF28 (Rho guanine nucleotide exchange factor 28)
- RDX (radixin)
- MYZAP (myocardial zonula adherens protein)
- PPP1R12A (protein phosphatase 1 regulatory subunit 12A)
- HSA-MIR-223-3P
- ILK (integrin linked kinase)
- MYL2 (myosin light chain 2)
- NRCAM (neuronal cell adhesion molecule)
- RTKN (rhotekin)
- SVIL (supervillin)
- SLC25A16 (solute carrier family 25 member 16)
- PPP1R16B (protein phosphatase 1 regulatory subunit 16B)
- PPM1G (protein phosphatase, Mg2+/Mn2+ dependent 1G)
- PPP1R12B (protein phosphatase 1 regulatory subunit 12B)
- CALM3 (calmodulin 3)
- CDC42BPA (CDC42 binding protein kinase alpha)
- MYO16 (myosin XVI)
- CFL1 (cofilin 1)
- LTB4R2 (leukotriene B4 receptor 2)
- DSTN (destrin, actin depolymerizing factor)
- CALM2 (calmodulin 2)
- PPP1R16A (protein phosphatase 1 regulatory subunit 16A)
- PLK1 (polo like kinase 1)
